NPR1 (Saccharomyces cerevisiae): relations recorded in curated interaction databases

NPR1 interacts with ART5 (IntAct) [PMID 17559233]; ATG13 (IntAct) [PMID 17559233]; CCR4 (BioGRID) [PMID 29158339]; CDC25 (IntAct) [PMID 17559233]; CDH1 (IntAct) [PMID 17559233]; DNM1 (IntAct) [PMID 16429126]; GCN1 (IntAct) [PMID 16429126]; HLR1 (IntAct) [PMID 17559233]; LRE1 (IntAct) [PMID 17559233]; LSP1 (IntAct) [PMID 17559233]; MAF1 (IntAct) [PMID 17559233]; MAK10 (BioGRID) [PMID 21460040]; MCM10 (IntAct) [PMID 17559233]; MHP1 (IntAct) [PMID 17559233]; MKS1 (IntAct) [PMID 17559233]; MSI1 (BioGRID) [PMID 11238915, 17321547]; OLA1 (IntAct) [PMID 16429126]; ORM1 (BioGRID) [PMID 23363605]; ORM2 (BioGRID) [PMID 23363605]; PEF1 (IntAct) [PMID 17559233]; PTK1 (IntAct) [PMID 17559233]; PTK2 (IntAct) [PMID 17559233]; RAI1 (IntAct) [PMID 17559233]; RBL2 (IntAct) [PMID 17559233]; RCN2 (IntAct) [PMID 17559233].
NPR1 interacts with ROD1 (IntAct) [PMID 17559233]; RPL5 (IntAct) [PMID 16429126]; RPN1 (IntAct/BioGRID) [PMID 16429126, 18757749]; RPN2 (IntAct) [PMID 16429126]; RPS3 (IntAct) [PMID 16429126, 17559233]; SAP1 (IntAct) [PMID 17559233]; SLX4 (IntAct) [PMID 17559233]; SND1 (IntAct) [PMID 17559233]; SNT1 (IntAct) [PMID 17559233]; SSA1 (IntAct/BioGRID) [PMID 17559233, 19536198, 26217697]; SSA2 (IntAct) [PMID 16429126, 17559233]; SYT1 (IntAct) [PMID 17559233]; UTP6 (IntAct) [PMID 17559233]; XBP1 (IntAct) [PMID 17559233].